# CHR-3996

Organism: Homo sapiens
Source: DGIdb

Targets (6):
- HDAC2 (histone deacetylase 2): inhibitor; GuideToPharmacology, TALC, TTD
- HDAC5 (histone deacetylase 5): inhibitor; GuideToPharmacology
- HDAC3 (histone deacetylase 3): inhibitor; GuideToPharmacology, TALC, TTD
- HDAC1 (histone deacetylase 1): inhibitor; GuideToPharmacology, TALC, TTD
- HDAC6 (histone deacetylase 6): inhibitor; GuideToPharmacology
- HDAC8 (histone deacetylase 8): inhibitor; TALC
